Organism: Homo sapiens
Source: Harmonizome dataset DISEASES Text-mining Gene-Disease Association Evidence Scores
Set type: disease
Association: gene-disease associations from automated text-mining of biomedical literature
Measurement: association by text-mining

Genes (7):
TRBC1, PTER, HMGA2, S100A9, PTPRC, LCK, CD68

Gene set: nodular tenosynovitis
